Transcription factor: HSF2 (heat shock transcription factor 2)
Species: Homo sapiens
Database: ChEA3 tissue library, other lower GI
Content: genes co-expressed with the factor in samples of this tissue

Co-expressed genes (300):
U2SURP ARL14EP NIPSNAP3B BTF3L4 SIKE1 PHF6 ZNF781 PRTFDC1 ORC5 ZNF239 LZTFL1 ELOVL4 C18orf54 SMARCA1 MED21 PMS1 NAP1L1 GOPC NECAB1 ZNF354C CIP2A KRR1 PARPBP CENPH POLE2
RFC3 FANCL SLC39A10 THNSL1 PURG PRPF40A MBLAC2 SYCP2 SUV39H2 TAS2R10 KCNAB1 ZNF732 FBXO5 EPM2AIP1 G2E3 ZFP69B EXTL2 PPWD1 DCAF16 FIGNL1 PLK4 ZMYM1 COMMD2 EFCAB7 ZNF214
ZNF730 NUDT21 MBIP TRUB1 SPATA6 VBP1 ZNF92 PPP6C MZT1 BBS10 ZNF572 NAP1L3 MIS18BP1 AC008914.1 MSANTD3-TMEFF1 SET ZBED8 DSCC1 LIN9 NUF2 GDAP1 ZNF30 ABHD10 PARP11 RAD51AP1
FGFR1OP2 IFT80 RP11-210N13.1 ZFP1 ATPSCKMT ZNF300 C4orf46 ATG4C MSANTD4 KBTBD7 RBBP4 RBMX BORA KIAA1586 ETAA1 NXT2 GPM6B CEP85L WDHD1 TRIM23 NLGN1 DIMT1 POGLUT1 PPIL4 TAF9B
RP11-611L7.2 ZNF84 HECTD2 SPATA7 TCERG1 IMPACT NFYB TIGD7 MAK16 ARL6IP6 GULP1 ACSBG2 SRSF10 USP1 GLMN EIF3EP1 SKA2 SMARCAD1 ASF1A GNPDA2 TIPRL ABCA11P RP11-526D8.11 NUCKS1 TEX30
RBBP9 BCLAF1 WDR35 RP11-724O16.1 RBPJ BIVM CNOT7 ARL6 ZNF658B TFAM POT1 HFM1 TAS2R20 TRMT13 NHS CUL5 HLTF WDR41 ERGIC2 PABPC4L B3GALNT1 RP11-686D22.3 CTD-2623N2.3 CCNE2 GPR135
ZNF195 CEP78 CLHC1 TAF5 MICU3 EEF1AKMT2 POC5 METTL14 MYBL1 ZNF726 FANCB ZFP2 SLC25A36 GPR180 VN1R81P CTD-2561J22.2 PGBD1 LRRCC1 FERRY3 FAM76B SCRN3 UBLCP1 QKI APH1B GSTA4
NEDD1 ZBED5 EIF1AX ZNF271P DUS4L MANEA RP3-468K18.6 SYNCRIP CCNJ ALG6 ZWILCH RNMT TIMM9P2 CCDC14 CBLL1 DCAF17 PJVK ZFAND1 KATNAL1 SPIN3 ADAM22 RP11-678L1.1 RBM11 TTC33 MAP10
ZNF181 FRS2 AZI2 ZDHHC17 ALKBH8 NUDT10 PCDH19 E2F7 FXR1 SAXO6 RP13-210D15.8 C1GALT1P1 WASF1 ZBTB33 CEP57 TTK VN1R108P RFX3 CATSPERE RP11-478C6.6 TIA1 GTF3C3 HMGB1 FOXD4L5 ANP32E
ST6GAL2 TAS2R14 ZBTB6 ZNF709 ELMOD2 CCDC138 FZD3 ZNF510 TRIM60P18 SMAD5 EIF4E CTDSPL2 AACSP1 PABPC5 TSNAX-DISC1 DZIP3 ZNF334 NAA16 MAP9 DBF4 UBE2FP3 ZNF680 ZNF887P SAMTOR CENPE
THOC1 MTX3 RP11-603J24.9 WDR36 NEMP2 DTWD1 CNTNAP3P1 SFPQ GTF2A1 CBLN4 C1D SEPTIN14 BNIP3P17 SLF1 ZNF260 XPO1 RP11-573M3.3 CEP290 CENPI TUBE1 NUDCD1 TRPC1 RDX RIMOC1 CDC7
APPL1 KIF14 ZNF184 TAF1A CIBAR1 TMEM106B DDX20 SGPP1 KBTBD6 TRAPPC13 AC073415.2 RBAK KIF20B EDNRA SOCS4 SLC25A40 FAM120C RGS7BP RAD1 OSBPL8 RANP4 PCDHB12 PSIP1 ZNF670 TAF1B
